Organism: Sus scrofa
Source: Gene Ontology annotations
Aspect: molecular function
Evidence codes: IBA biological aspect of ancestor; IEA electronic annotation

Genes annotated directly (1):
- DDIT4 (DNA damage inducible transcript 4): enables, IBA; IEA

Genes annotated directly: enables, IEA (18):
- PRKCE (protein kinase C epsilon)
- FOXK1 (forkhead box K1)
- SYNPO2 (synaptopodin 2)
- PPP1R12A (protein phosphatase 1 regulatory subunit 12A)
- TMCC3 (transmembrane and coiled-coil domain family 3)
- CFTR (CF transmembrane conductance regulator)
- TBC1D22B (TBC1 domain family member 22B)
- NEK1 (NIMA related kinase 1)
- RIPOR1 (RHO family interacting cell polarization regulator 1)
- SIK1 (salt inducible kinase 1)
- RPTOR (regulatory associated protein of MTOR complex 1)
- ESR1 (estrogen receptor 1)
- KSR1 (kinase suppressor of ras 1)
- KIF13B (kinesin family member 13B)
- KLHL22 (kelch like family member 22)
- TBC1D22A (TBC1 domain family member 22A)
- DAB2IP (DAB2 interacting protein)
- PI4KB (phosphatidylinositol 4-kinase beta)

GO term: 14-3-3 protein binding
Binding to a 14-3-3 protein. A 14-3-3 protein is any of a large family of approximately 30kDa acidic proteins which exist primarily as homo- and heterodimers within all eukaryotic cells, and have been implicated in the modulation of distinct biological processes by binding to specific phosphorylated sites on diverse target proteins, thereby forcing conformational changes or influencing interactions between their targets and other molecules. Each 14-3-3 protein sequence can be roughly divided into three sections: a divergent amino terminus, the conserved core region and a divergent carboxy-terminus. The conserved middle core region of the 14-3-3s encodes an amphipathic groove that forms the main functional domain, a cradle for interacting with client proteins.
Identifier: GO:0071889
Parent terms: is a protein binding
